Organism: Homo sapiens
Source: Enrichr
Each entry lists genes mapped to variants associated with a trait.

Aclidinium: CHRM3, CHRM4, CHRM1, CHRM2, CHRM5
Acyclovir: PNP, SLC15A1, IL10, RECQL, DNTT, ABL1
Adapalene: RXRA, RXRB, RARG, RARB, USP1, RARA, RXRG
Agomelatine: MTNR1B, ABCB1, MTNR1A, HTR2C, HTR2A, HTR2B
Albendazole: GMNN, ATAD5, TUBB, CYP1A2, TUBA1A, TUBB4B, HSPB1, CYP2J2
Albuterol: DUSP1, GLP1R, COL22A1, ADRB2, CLOCK, CRHR2
Alcuronium: CHRM3, CHRM4, CHRM1, CHRM2, CHRNA7
Alectinib: RET, NPM1, SMAD4, CDKN2A, FGFR1, MET, ALK, EML4
Amantadine: GRIN3A, GRIN2B, GRIN2A, SLC22A1, DRD2, GRIN2D, GRIN2C
Amcinonide: AR, IDH1, ANXA1, GMNN, HIF1A, NR3C1, NPSR1
Amifostine: TGFB1, SMAD2, GSR, ENPP1, MYC, ALPG
Aminoglutethimide: TG, CYP11A1, TFF3, CYP1B1, GGT1, CYP19A1, GNRH1
Aminosalicylate: PLA2G2E, CHUK, ALOX5, PTGS1, PTGS2
Amodiaquine: G6PD, CYP2C8, CYP1A1, CYP1B1, HNMT
Anisindione: GGCX, SMN1, F2, GC, SMN2, TP53
Apremilast: CDK6, CDK4, PDE4D, PDE4C, PDE4B, PDE4A
Arsenic Trioxide: IKBKB, JUN, CCND1, TXNRD1, AKT1, MAPK3, MAPK1
Artemether: CYP2A6, CYP2B6, CYP3A4, ATP1A1, CYP3A5
Artemisinin: CYP2A6, NR1I2, ALDH1A1, CYP2B6, ATP2A1, CYP3A4, TARDBP
Avatrombopag: PROC, CYP2C9, SERPINC1, PROS1, MPL, F2, F5
Baricitinib: GAK, PTK2B, BMP2K, AAK1, JAK3, TYK2, JAK1, JAK2
Benazepril: ACE, CYP11B2, MTHFR, ADRB2, PRCP, MTR, AGT
Benserazide: VDR, RGS4, DDC, CBX1, EHMT2
Bethanechol: CHRM3, CHRM4, CHRM1, CHRM2, CHRM5
Bicalutamide: AR, CYP2B6, CDH1, KMT2D, FST, CFLAR, BAX, KLK3
Biperiden: CHRM3, CHRNA2, CHRM4, CHRM1, HRH1, CHRM2, CHRM5
Bremelanotide: MC3R, MC2R, MC1R, MC5R, MC4R, NR3C2
Brexpiprazole: HTR7, CYP2D6, HTR2A, DRD2, HTR1A
Brigatinib: INSR, ROS1, EGFR, IGF1R, ALK
Brinzolamide: CA12, CA2, CA1, CA4, CA5A, CA7, CA14
Buspirone: ALDH1A1, PRL, EHMT2, DRD2, HTR1A, CYP3A5, NFE2L2
Carbachol: CHRM3, CHRNA2, CHRM4, CHRM1, CHRM2, CHRM5, P2RY2
Carbimazole: CYP2C9, TPO, CYP1A2, HLA-B, CYP2C19, HLA-DRB1
Cefadroxil: SLC15A1, SLC15A2, ABCC2, SLC22A6, NR1I2, ANPEP, SLC22A8
Cefdinir: KDM4A, CTDSP1, SUMO1, MPO, ACP1
Cefradine: ABCC4, ABCC2, ABCC3, NR1I2, CYP3A4
Cetirizine: HRH1, CSF2, IL2RA, TPSD1, TEK
Cevimeline: CHRM3, CHRM4, CHRM1, CHRM2, CYP2D6
Chloramphenicol: ALDH1A1, HMGB1, CYP3A4, CYP2C19, CD55
Chloroprocaine: GRIN3A, CYB5R3, G6PD, SCN10A, CHRNA10, ATP1A1, SLC6A3, HTR3A

Collection: MAGMA Drugs and Diseases
